Organism: Homo sapiens
Source: miEAA, NPInter precursor

microRNAs (1):
- hsa-mir-451a

microRNA set: eIF1A
